# ivf

Organism: Homo sapiens
Source: Harmonizome dataset GeneRIF Biological Term Annotations
Set type: biological term
Association: gene-biological term associations from literature-supported statements describing functions of genes
Measurement: association by literature curation

Genes (43):
A2M, AGER, AMH, BRCA1, CACNA1C, CALM1, CCL2, CCL3, CCL5, CD69, CTH, EDN1, F2, F5, FAAH, FGF1, FMR1, FSHR, GALT, HLA-G, HRG, IL1RN, IL2RG, KCNE5, KIR2DL1,
KLRB1, LEP, LIF, MICA, MMP9, MTHFR, PAEP, PDIA3, PICALM, RB1, RYR2, SLC19A1, TP53, TP63, TP73, TXNDC8, UCP2, VEGFA
